Set: LINC02258
Species: Homo sapiens
Database: Enrichr library lncHUB lncRNA Co-Expression
Set type: genes whose expression correlates most with the named gene across public RNA-seq samples
Resource: https://amp.pharm.mssm.edu/lnchub/

Genes (100):
AADACL2, ADAMTS9, ADGRL2, AKAP13, ALMS1, ASB18, BARHL2, BRD1, CCDC144NL, CCN4, CLDN20, CNTN3, COL25A1, DCAF12L2, DCHS2, ELOA2, ELOA3BP, ELOA3DP, ELOA3P, EPHA4, FAM9C, FAT3, FAT4, FBXL13, FSCB,
FSTL5, GXYLT1, H1-4, H2AC11, H2AC12, H2AC14, H2AC15, H2AC17, H2AC21, H2AC4, H2AC7, H2BC11, H2BC13, H2BC14, H2BC15, H2BC17, H2BC18, H2BC4, H2BC7, H3C1, H3C4, H4C1, H4C2, H4C3, H4C5,
HOMER1, IGSF10, IL17RD, KCNAB3, KERA, MARCOL, MEOX2, MKX, MMP16, MPDZ, MTRNR2L1, MTRNR2L8, MTX3, ODAD2, OR10D3, OR6A2, OR8B12, OR8B4, OR8B8, OR8D2, OR8G1, PCDH18, PIGL, PPHLN1, RAD54L2,
RUNX1T1, SACS, SNTG1, ST7, TAS2R19, TAS2R20, TAS2R30, TAS2R31, TAS2R43, TAS2R46, TAS2R50, TEX47, TGFB2, TSHZ2, TUBGCP6, USP22, WDR73, WIF1, ZBED4, ZFHX4, ZNF286A, ZNF462, ZNF624, ZNF648, ZSCAN2
